DGIdb Drug Targets 2026
Organism: Homo sapiens
Source: Harmonizome
Sets of proteins targeted by drugs by data aggregation

DES-AA1,5-[TYR2,D-TRP8,IAMP9]SRIF: SSTR1
PROPOXYCAINE: CYP1A2, CYP2D6
URACIL MUSTARD: VDR
[3H]GASTRIN: CCKBR
DEHYDROEPIANDROSTERONE ACETATE: NFE2L2
2-O-METHYL-PAF C-18: PTAFR
SKF-82958: DRD1, EHMT2
NADH: MT-ND3
  A coenzyme found in all living cells; consists of two nucleotides joined through their 5'-phosphate groups, with one nucleotide containing an adenine base and the other containing nicotinamide. (Chemical Entities of Biological Interest Ontology, CHEBI_16908)
STX-241: EGFR
ISIS 104838: TNF
CIMICOXIB: PTGER2, PTGS2
  An imidazole substituted at positions 1, 4 and 5 by 4-aminosulfonylphenyl, chloro and 3-fluoro-4-methyoxyphenyl groups respectively. A selective cyclooxygenase 2 inhibitor, it is used in veterinary medicine for the control of pain and inflammation associated with osteoarthritis in dogs. (Chemical Entities of Biological Interest Ontology, CHEBI_76127)
VITAMIN B12: MTHFR
COMPOUND 2 [PMID: 24793972]: GPR88
GALANIN(2-29) (PIG): GALR3, GALR1, GALR2
DNA-PK INHIBITOR V: PRKDC
7-FLUOROCHROMONE-2-CARBOXAMIDE: MCHR1
MK 0354: HCAR2
LENVATINIB MESYLATE: FLT4, FLT1, KDR
MK-0249: HRH2, HRH3, HRH4, HRH1
COMPOUND 53 [PMID: 19631533]: PDE6A, PDE5A
CCK-39: CCKAR
(5E)-1-(4-FLUOROPHENYL)-5-[(5-METHYLTHIOPHEN-2-YL)METHYLIDENE]-2-SULFANYLIDENE-1,3-DIAZINANE-4,6-DIONE: RGS4
EXATECAN: TOP1
2-FUROYL-LIGRL[N-(ALEXA FLUOR 594)-O]-NH2: F2RL1
MIROGABALIN: CACNA2D1
COMPOUND 3 [PMID: 23134120]: DRD3, OPRK1, OPRM1, DRD2
SYK INHIBITOR II: ZAP70, SYK
COMPOUND 5A [PMID: 31287314]: CA9, CA4, CA2, CA1
NEUROPEPTIDE S: NPSR1
4SC-203: FLT4, FLT1, KDR, FLT3
